ap-1 adaptor complex binding
Homo sapiens, Harmonizome dataset GO Molecular Function Annotations 2015

Interacting selectively and non-covalently with the AP-1 adaptor complex. The AP-1 adaptor complex is a heterotetrameric AP-type membrane coat adaptor complex that consists of beta1, gamma, mu1 and sigma1 subunits and links clathrin to the membrane surface of a vesicle. In at least humans, the AP-1 complex can be heterogeneric due to the existence of multiple subunit isoforms encoded by different genes (gamma1 and gamma2, mu1A and mu1B, and sigma1A, sigma1B and sigma1C). (Gene Ontology, GO_0035650)

Link: http://amigo.geneontology.org/amigo/term/GO:0035650
Set type: molecular function

Genes (4):
- AP1AR (adaptor related protein complex 1 associated regulatory protein)
- ARPC2 (actin related protein 2/3 complex subunit 2)
- RAB32 (RAB32, member RAS oncogene family)
- RAB38 (RAB38, member RAS oncogene family)
